Organism: Xenopus tropicalis
Source: Alliance of Genome Resources disease annotations
Evidence codes: IEA electronic annotation

Associated genes (1):
- cfap53 (cilia and flagella associated protein 53): implicated via orthology, IEA based on CFAP53 (Hsa)

Disease: visceral heterotaxy 6
A visceral heterotaxy that is has material basis in homozygous mutation in the CCDC11 gene (CFAP53) on chromosome 18q21.
Identifier: DOID:0051020
Synonyms: HTX6; Visceral Heterotaxy 6, Autosomal
Parent terms: is a autosomal recessive disease; is a Visceroatrial Heterotaxy, Autosomal Recessive
